# Levobupivacaine Action Pathway

Organism: Homo sapiens
Source: PathWhiz, Enrichment Map gene sets

Genes (30):
ADRA1A, ATP1A1, ATP1A2, ATP1A3, ATP1A4, ATP1B1, ATP1B2, ATP1B3, ATP1B4, CACNA1A, CACNA2D2, CACNB1, CHRNA4, CHRNB2, DRD1, FXYD2, GRIN1, GRIN2A, GRIN3A, HTR1A, KCND2, KCNIP2, OPRM1, PCSK2, POMC,
SCN10A, SCN1B, SLC6A2, SLC6A3, SLC6A4

Identifier: PW000403
